Organism: Caenorhabditis elegans
Source: Alliance of Genome Resources disease annotations
Evidence codes: IEA electronic annotation

Associated genes (1):
- hlh-6 (Helix-loop-helix protein 6): implicated via orthology, IEA based on ASCL5 (Hsa)

Disease: lobodontia
A tooth disease characterized by supernumerary cusps and a single pyramid-shaped molar root that has material basis in heterozygous mutation in the ASCL5 gene on chromosome 1q32. Canines and premolars may show a tritubercular structure or prominent cusp tips.
Identifier: DOID:0070690
Synonyms: multiple conical teeth; Odd Shapes of Teeth
Parent terms: is a autosomal dominant disease; is a Tooth Abnormalities
